Compound: Deguelin
Species: Homo sapiens
Database: DSigDB
Evidence: ChEMBL activity

Targets (4):
- CYP2C19 (cytochrome P450 family 2 subfamily C member 19): Potency 5011.9 nM; AC50 5011.87 nM
- CYP2D6 (cytochrome P450 family 2 subfamily D member 6 (gene/pseudogene)): AC50 63.1 nM; Potency 63.1 nM
- CYP3A4 (cytochrome P450 family 3 subfamily A member 4): Potency 15848.9 nM; AC50 15848.9 nM
- TSHR (thyroid stimulating hormone receptor): Potency 19952.6 nM
